Organism: Homo sapiens
Source: Probes & Drugs

Targets (6):
- KIT (KIT proto-oncogene, receptor tyrosine kinase): inhibitor; biochemical pActivity 7.36; cellular pActivity 7.86
- FLT3 (fms related receptor tyrosine kinase 3): biochemical pActivity 6.85
- CSF1R (colony stimulating factor 1 receptor): inhibitor; biochemical pActivity 8.26
- PDGFRB (platelet derived growth factor receptor beta): inhibitor; biochemical pActivity 8.59
- PDGFRA (platelet derived growth factor receptor alpha): inhibitor; biochemical pActivity 7.3
- LCK (LCK proto-oncogene, Src family tyrosine kinase): biochemical pActivity 6.85

Compound: IDRX-42
